microtubule polymerization or depolymerization
Homo sapiens, Harmonizome dataset GO Biological Process Annotations 2015

Assembly or disassembly of microtubules by the addition or removal of tubulin heterodimers from a microtubule. (Gene Ontology, GO_0031109)

Link: http://amigo.geneontology.org/amigo/term/GO:0031109
Set type: biological process

Genes (19):
- TPPP (tubulin polymerization promoting protein)
- KIF18A (kinesin family member 18A)
- KIF18B (kinesin family member 18B)
- CPAP (centrosome assembly and centriole elongation protein)
- KIF2B (kinesin family member 2B)
- TRPV4 (transient receptor potential cation channel subfamily V member 4)
- KIF2A (kinesin family member 2A)
- STMN1 (stathmin 1)
- CRYAB (crystallin alpha B)
- MAP7D3 (MAP7 domain containing 3)
- KIF2C (kinesin family member 2C)
- KIF14 (kinesin family member 14)
- FGF13 (fibroblast growth factor 13)
- FBXO5 (F-box protein 5)
- KIF19 (kinesin family member 19)
- STMND1 (stathmin domain containing 1)
- STMN4 (stathmin 4)
- KIF24 (kinesin family member 24)
- STMN3 (stathmin 3)
